Organism: Homo sapiens
Source: Gene Ontology annotations
Aspect: biological process
Evidence codes: TAS traceable author statement

Genes annotated directly (1):
- TDG (thymine DNA glycosylase): involved in, TAS

GO term: chromosomal 5-methylcytosine DNA demethylation, oxidation pathway
An epigenetic cytosine DNA demethylation pathway that starts with the enzymatic oxidation of the 5-methylcytosine (5meC) to generate 5-hydroxymethylcytosine (5hmC), which successively converted to 5-formylcytosine (5fC) and 5-carboxylcytosine (5caC).  A DNA glycosylase (e. g. TDG) recognizes the  intermediate bases 5fC and 5caC and excises the modified base to initiate its replacement with unmethylated cytosine through base excision repair.
Identifier: GO:0141167
Parent terms: is a positive regulation of gene expression, epigenetic; is a chromosomal 5-methylcytosine DNA demethylation pathway
